Organism: Homo sapiens
Source: Harmonizome dataset COMPARTMENTS Text-mining Protein Localization Evidence Scores
Set type: cellular component
Association: protein-cellular component associations from automated text-mining of biomedical literature
Measurement: association by text-mining

Genes (43):
CAMK1D CAMK1 CATSPER2 UPF3B RBM8A UBE2N MYLK2 AAK1 FSHB CD226 CD244 CAMK2G MAP4K4 SUMO3 TPD52 SUMO2 CAMK2B TPCN1 CAMK4 CALM3 CALM2 CALM1 CATSPER1 TAB1 PAK4
LHB PDPK1 POLDIP3 MYBPC2 STC1 MARK2 AURKA SGK1 MAPK9 NEDD4L MYBPC3 SP7 MAPK1 RAB3A AQP2 PTHLH RPS6 EIF4EBP1

Set: calcium- and calmodulin-dependent protein kinase complex
An enzyme complex which in eukaryotes is composed of four different chains: alpha, beta, gamma, and delta. The different isoforms assemble into homo- or heteromultimeric holoenzymes composed of 8 to 12 subunits. Catalyzes the phosphorylation of proteins to O-phosphoproteins. (Gene Ontology, GO_0005954)
